Organism: Homo sapiens
Source: Enrichr library PFOCR Pathways 2023
Set type: genes read from a pathway figure of a published paper
Resource: https://pfocr.wikipathways.org/

Genes (9):
- TRAF6 (TNF receptor associated factor 6)
- TOLLIP (toll interacting protein)
- TLR8 (toll like receptor 8)
- TLR2 (toll like receptor 2)
- TLR4 (toll like receptor 4)
- TLR7 (toll like receptor 7)
- MYD88 (MYD88 innate immune signal transduction adaptor)
- TLR5 (toll like receptor 5)
- TLR3 (toll like receptor 3)

Set: PMC2746245 F2
Study: PMC2746245
